Phenotype: increased level of mating gene mRNA during vegetative growth
Species: Schizosaccharomyces pombe
Database: PomBase single-locus phenotype annotations
Description: A cell phenotype observed in the vegetative growth phase of the life cycle in which the amount of one or more mating mRNAs measured in a cell is higher than normal (i.e. higher than observed in wild-type cells). Mating genes are normally transcribed during conjugation with cellular fusion (i.e. mating).
Identifier: FYPO:0006155
Synonyms: increased level of conjugation gene mRNA during vegetative growth; increased level of mating gene RNA during vegetative growth; increased level of mating gene transcripts during vegetative growth; increased level of mating with cellular fusion gene mRNA during vegetative growth
Parent terms: is a increased RNA level during vegetative growth

Genes whose perturbation gives this phenotype (2):
- gcn5 (SAGA complex histone acetyltransferase catalytic subunit Gcn5): gcn5delta (deletion, transcript expression level) PMID:19056896
- SPOM_SPNCRNA.1669 (ncRNA): SPNCRNA.1669delta (deletion, transcript expression level) PMID:36259651
